Organism: Homo sapiens
Source: Alliance of Genome Resources disease annotations
Evidence codes: IAGP association of genotype and phenotype; IEA electronic annotation

Associated genes (6):
- ATP2B1 (ATPase plasma membrane Ca2+ transporting 1): implicated via orthology, IEA based on PMC1 (Sce)
- ATP2B2 (ATPase plasma membrane Ca2+ transporting 2): implicated via orthology, IEA based on PMC1 (Sce)
- ATP2B3 (ATPase plasma membrane Ca2+ transporting 3): implicated via orthology, IEA based on PMC1 (Sce)
- ATP2B4 (ATPase plasma membrane Ca2+ transporting 4): implicated via orthology, IEA based on PMC1 (Sce)
- ATP2C1 (ATPase secretory pathway Ca2+ transporting 1): implicated via orthology, IEA based on Atp2c1 (Mmu), PMR1 (Sce) | implicated, IAGP
- ATP2C2 (ATPase secretory pathway Ca2+ transporting 2): implicated via orthology, IEA based on PMR1 (Sce)

Disease: Hailey-Hailey disease
A pemphigus that is characterized by recurring blistering most commonly occurring in the folds of the skin, particularly the groin and axillary regions, and has material basis in mutations in the ATP2C1 gene that result in loss of adhesion within the skin. Other sites of the body, such as the neck, perianal, and submammary regions, may likewise be affected.
Identifier: DOID:0050429
Synonyms: ATP2C1-RELATED CONDITION; ATP2C1-RELATED DISORDERS; BCPM; benign chronic pemphigus; benign familial pemphigus; familial benign chronic pemphigus
Parent terms: is a autosomal dominant disease; is a Genetic Skin Diseases; is a pemphigus
